tetrahydrofolylpolyglutamate metabolic process
Xenopus tropicalis, Gene Ontology annotations

The chemical reactions and pathways involving tetrahydrofolylpolyglutamate, a folate derivative comprising tetrahydrofolate attached to a chain of glutamate residues.

Identifier: GO:0046900
Synonyms: tetrahydrofolyl-[Glu](n) metabolic process; tetrahydrofolyl-[Glu](n) metabolism; tetrahydrofolylpolyglutamate metabolism
Parent terms: is a folic acid-containing compound metabolic process
Child terms with annotated genes: tetrahydrofolylpolyglutamate biosynthetic process (1)
Aspect: biological process
Evidence codes: IBA biological aspect of ancestor

Genes annotated directly (2):
- crb2 (crumbs 2, cell polarity complex component): involved in, IBA
- ggh (gamma-glutamyl hydrolase (conjugase, folylpolygammaglutamyl hydrolase)): involved in, IBA

Further genes annotated to more specific terms (1):
- fpgs (folylpolyglutamate synthase)
